Organism: Aspergillus nidulans FGSC A4
Source: Gene Ontology annotations
Aspect: cellular component
Evidence codes: IBA biological aspect of ancestor

Genes annotated directly (1):
- ANIA_03446 (putative TBP interacting domain protein): part of, IBA

GO term: DNA recombinase auxiliary factor complex
A protein complex that binds to a recombinase and incrseases its activity.
Identifier: GO:0120231
Synonyms: DNA recombinase accessory factor complex; DNA recombinase activator complex
Parent terms: is a enzyme activator complex
